Organism: Homo sapiens
Source: miEAA, HMDD precursor

microRNAs (5):
hsa-mir-212, hsa-mir-34c, hsa-mir-1202, hsa-mir-34b, hsa-mir-183

microRNA set: Major Depressive Disorder
